SLC2A11
Homo sapiens, miEAA, miRTarBase mature

microRNAs (25):
hsa-let-7e-5p, hsa-miR-129-5p, hsa-miR-181b-2-3p, hsa-miR-181b-3p, hsa-miR-3157-5p, hsa-miR-335-5p, hsa-miR-3529-5p, hsa-miR-3606-3p, hsa-miR-3622a-3p, hsa-miR-3622b-3p, hsa-miR-379-5p, hsa-miR-4420, hsa-miR-4438, hsa-miR-4451, hsa-miR-4650-3p, hsa-miR-4691-3p, hsa-miR-4711-5p, hsa-miR-4742-3p, hsa-miR-5189-3p, hsa-miR-649, hsa-miR-6504-3p, hsa-miR-653-3p, hsa-miR-6765-3p, hsa-miR-6890-3p, hsa-miR-7151-3p
